Gene set: stratification
Species: Homo sapiens
Database: Harmonizome dataset GeneRIF Biological Term Annotations
Set type: biological term
Association: gene-biological term associations from literature-supported statements describing functions of genes
Measurement: association by literature curation

Genes (144):
- MBD4 (methyl-CpG binding domain 4, DNA glycosylase)
- ST2 (suppression of tumorigenicity 2)
- MDK (midkine)
- UHRF1 (ubiquitin like with PHD and ring finger domains 1)
- IDH1 (isocitrate dehydrogenase (NADP(+)) 1)
- MAFB (MAF bZIP transcription factor B)
- BCL2 (BCL2 apoptosis regulator)
- KCNQ1 (potassium voltage-gated channel subfamily Q member 1)
- ERBB4 (erb-b2 receptor tyrosine kinase 4)
- DPEP1 (dipeptidase 1)
- NPPB (natriuretic peptide B)
- TGFB1 (transforming growth factor beta 1)
- BRAF (B-Raf proto-oncogene, serine/threonine kinase)
- CLCA2 (chloride channel accessory 2)
- MTOR (mechanistic target of rapamycin kinase)
- KMT2E (lysine methyltransferase 2E (inactive))
- PTGDS (prostaglandin D2 synthase)
- FXYD5 (FXYD domain containing ion transport regulator 5)
- AOC3 (amine oxidase copper containing 3)
- CRHR1 (corticotropin releasing hormone receptor 1)
- MMP9 (matrix metallopeptidase 9)
- CDKN1C (cyclin dependent kinase inhibitor 1C)
- PMEL (premelanosome protein)
- PTEN (phosphatase and tensin homolog)
- CTSB (cathepsin B)
- BTNL2 (butyrophilin like 2)
- IFNL3 (interferon lambda 3)
- PIK3CA (phosphatidylinositol-4,5-bisphosphate 3-kinase catalytic subunit alpha)
- DSCAML1 (DS cell adhesion molecule like 1)
- CDKN2B (cyclin dependent kinase inhibitor 2B)
- TGFBR2 (transforming growth factor beta receptor 2)
- SHBG (sex hormone binding globulin)
- RND3 (Rho family GTPase 3)
- MIR21 (microRNA 21)
- PNPLA3 (patatin like domain 3, 1-acylglycerol-3-phosphate O-acyltransferase)
- CEBPA (CCAAT enhancer binding protein alpha)
- CA9 (carbonic anhydrase 9)
- MME (membrane metalloendopeptidase)
- BARD1 (BRCA1 associated RING domain 1)
- MIR9-2 (microRNA 9-2)
- KRAS (KRas proto-oncogene, GTPase)
- EGFR (epidermal growth factor receptor)
- TP53 (tumor protein p53)
- RET (ret proto-oncogene)
- GLRB (glycine receptor beta)
- LEF1 (lymphoid enhancer binding factor 1)
- BSG (basigin (Ok blood group))
- ERG (ETS transcription factor ERG)
- MSI2 (musashi RNA binding protein 2)
- MPO (myeloperoxidase)
- MUC1 (mucin 1, cell surface associated)
- CD40 (CD40 molecule)
- NOS3 (nitric oxide synthase 3)
- DSCAM (DS cell adhesion molecule)
- CDKN1B (cyclin dependent kinase inhibitor 1B)
- TYMS (thymidylate synthetase)
- FBXW7 (F-box and WD repeat domain containing 7)
- TNNT2 (troponin T2, cardiac type)
- IL6 (interleukin 6)
- CKS1B (CDC28 protein kinase regulatory subunit 1B)
- FCGR2A (Fc gamma receptor IIa)
- TNFSF11 (TNF superfamily member 11)
- LPA (lipoprotein(a))
- EZH2 (enhancer of zeste 2 polycomb repressive complex 2 subunit)
- ANG (angiogenin)
- PDE4D (phosphodiesterase 4D)
- JAK2 (Janus kinase 2)
- YBX1 (Y-box binding protein 1)
- APOA1 (apolipoprotein A1)
- HNF4A (hepatocyte nuclear factor 4 alpha)
- TOP2A (DNA topoisomerase II alpha)
- NES (nestin)
- MAP2K5 (mitogen-activated protein kinase kinase 5)
- NKX2-1 (NK2 homeobox 1)
- FGFR3 (fibroblast growth factor receptor 3)
- POLR1G (RNA polymerase I subunit G)
- CBS (cystathionine beta-synthase)
- FTO (FTO alpha-ketoglutarate dependent dioxygenase)
- CST3 (cystatin C)
- SCARB1 (scavenger receptor class B member 1)
- BCL6 (BCL6 transcription repressor)
- E2F1 (E2F transcription factor 1)
- NOTCH1 (notch receptor 1)
- PGR (progesterone receptor)
- MIR487B (microRNA 487b)
- HLA-DRB1 (major histocompatibility complex, class II, DR beta 1)
- TNNI3 (troponin I3, cardiac type)
- KLF4 (KLF transcription factor 4)
- QSOX1 (quiescin sulfhydryl oxidase 1)
- MYCN (MYCN proto-oncogene, bHLH transcription factor)
- APOE (apolipoprotein E)
- ABCB1 (ATP binding cassette subfamily B member 1)
- TRB (T cell receptor beta locus)
- CD81 (CD81 molecule)
- CALCA (calcitonin related polypeptide alpha)
- IKZF1 (IKAROS family zinc finger 1)
- MYC (MYC proto-oncogene, bHLH transcription factor)
- MIR516A1 (microRNA 516a-1)
- YBX3 (Y-box binding protein 3)
- CTLA4 (cytotoxic T-lymphocyte associated protein 4)
- NEWENTRY
- S100A4 (S100 calcium binding protein A4)
- MGMT (O-6-methylguanine-DNA methyltransferase)
- CYP3A4 (cytochrome P450 family 3 subfamily A member 4)
- ALK (ALK receptor tyrosine kinase)
- SERPINE1 (serpin family E member 1)
- BIRC7 (baculoviral IAP repeat containing 7)
- LCN2 (lipocalin 2)
- CD40LG (CD40 ligand)
- LEPR (leptin receptor)
- SMAD3 (SMAD family member 3)
- MTHFR (methylenetetrahydrofolate reductase)
- FHIT (fragile histidine triad diadenosine triphosphatase)
- CTNNB1 (catenin beta 1)
- IL10 (interleukin 10)
- LEP (leptin)
- APOB (apolipoprotein B)
- HDGF (heparin binding growth factor)
- ACSM3 (acyl-CoA synthetase medium chain family member 3)
- FOXO3 (forkhead box O3)
- KLK3 (kallikrein related peptidase 3)
- CDKN2A (cyclin dependent kinase inhibitor 2A)
- MKI67 (marker of proliferation Ki-67)
- GSTM1 (glutathione S-transferase mu 1)
- SOD1 (superoxide dismutase 1)
- TAL1 (TAL bHLH transcription factor 1, erythroid differentiation factor)
- HABP2 (hyaluronan binding protein 2)
- SRSF2 (serine and arginine rich splicing factor 2)
- NPPA (natriuretic peptide A)
- DNMT3B (DNA methyltransferase 3 beta)
- WT1 (WT1 transcription factor)
- IRF4 (interferon regulatory factor 4)
- CRP (C-reactive protein)
- MDM2 (MDM2 proto-oncogene)
- ENG (endoglin)
- TJP1 (tight junction protein 1)
- MIR516A2 (microRNA 516a-2)
- ERBB2 (erb-b2 receptor tyrosine kinase 2)
- DNMT3A (DNA methyltransferase 3 alpha)
- MIR410 (microRNA 410)
- NPM1 (nucleophosmin 1)
- BRCA2 (BRCA2 DNA repair associated)
- IGKC (immunoglobulin kappa constant)
- FLT3 (fms related receptor tyrosine kinase 3)
